gga-miR-1585
Gallus gallus, miRDB v6.0

Method: targets predicted by MirTarget, scored from 50 to 100; a score above 80 is most likely real

Predicted targets, score 80 to 90 (22):
WDR76, CSMD1, XKR7, XPO4, BMF, MITF, RAB37, NKX2-6, LOC427973, DHRS4, RRAGD, RAB23, CREB3L1, CAMSAP2, EPHA8, LIMA1, KLC1, TMEM230, PRKCZ, SLC35E4, DAB1, NPAS2

Predicted targets, score 90 to 100 (8):
- CLOCK (clock circadian regulator)
- HDAC9 (histone deacetylase 9)
- ONECUT2 (one cut homeobox 2)
- RBBP7 (RB binding protein 7, chromatin remodeling factor)
- RRP1B (ribosomal RNA processing 1B)
- SLC1A1 (solute carrier family 1 member 1)
- TBPL1 (TATA-box binding protein like 1)
- VAPB (VAMP associated protein B and C)

Transcript models since retired from RefSeq, score 80 or more (23):
XM_004937654, XM_015277684, XM_015281423, XM_015281424, XM_015281426, XM_015281427, XM_015284829, XM_015285396, XM_015286180, XM_015287560, XM_015287564, XM_015287565, XM_015290919, XM_015290922, XM_015290924, XM_015290931, XM_015290932, XM_015290933, XM_015290934, XM_015290935, XM_015290936, XM_015291525, XM_015293918
